Organism: Homo sapiens
Source: miEAA, miRTarBase mature

microRNAs (8):
- hsa-miR-218-5p
- hsa-miR-636
- hsa-miR-4495
- hsa-miR-3140-3p
- hsa-miR-380-3p
- hsa-miR-379-3p
- hsa-miR-3924
- hsa-miR-411-3p

microRNA set: CCDC74A
